Organism: Mus musculus
Source: singleCellBase
Tissue: Lung

Markers, PMID 33357452 (1):
- Siglech (sialic acid binding Ig-like lectin H)

Cell type: Plasmacytoid dentritic cells, Lung
Papers: Immunogenic Chemotherapy Enhances Recruitment of CAR-T Cells to Lung Tumors and Improves Antitumor Efficacy when Combined with Checkpoint Blockade
